Cell type: Beta cell(β cell), Liver
Species: Homo sapiens
Database: CellMarker 2.0
Cell Ontology: CL:0000169
Papers: Generation of human islet cell type-specific identity genesets. Nature communications 2022 (PMID 35440614)
Tissue: Liver
Condition: normal

Marker genes (7):
- ADCYAP1 (adenylate cyclase activating polypeptide 1): experiment (PMID 35440614)
- DLK1 (delta like non-canonical Notch ligand 1): experiment (PMID 35440614)
- ENTPD3 (ectonucleoside triphosphate diphosphohydrolase 3): experiment (PMID 35440614)
- HADH (hydroxyacyl-CoA dehydrogenase): experiment (PMID 35440614)
- IAPP (islet amyloid polypeptide): experiment (PMID 35440614)
- INS (insulin): experiment (PMID 35440614)
- RBP4 (retinol binding protein 4): experiment (PMID 35440614)
